NCOA1 (nuclear receptor coactivator 1)
Homo sapiens, ChEA3 tissue library, adipose

Content: genes co-expressed with the factor in samples of this tissue

Co-expressed genes (300):
WNK1, CFLAR, SMARCA2, AFF1, KDM3B, UBN2, UTRN, SP1, PCM1, KMT2E, TFDP2, MARF1, NIPBL, KMT2A, NHSL2, SOX5, GOLGB1, PPP1R12B, ITSN2, SHROOM4, PRDM2, STARD9, BICRAL, ZNF704, AGO3,
TJP1, ASH1L, ITSN1, SECISBP2, SPEN, MRTFB, CDC42BPA, NSD3, BRD10, TACC1, KAT6B, BPTF, MDM4, ARHGAP21, NUP214, USF3, FRYL, BAZ2B, BOD1L1, ZNF366, GPATCH8, SIN3A, RALGAPA2, KAT6A, ZNF532,
TUT4, KMT2C, GATAD2B, MLLT10, KANSL1, GAB2, SCAPER, KIF16B, LATS1, SETD5, PIAS1, MYCBP2, PHF3, ATF7IP, DMD, KALRN, BCL2, PREX2, NPIPB4, EP300, SYNRG, PTPRM, CHD6, FIGN, TNRC6A,
GAB1, DICER1, ARHGAP26, GOLGA4, NR2C2, DIAPH2, GARRE1, SIK2, CRYBG3, LYST, RP11-274B21.1, BRAF, SYNE2, TPR, ARNT, ZEB2, EPB41L2, SASH1, ALPK1, DOCK9, HECTD4, TSHZ2, ASXL2, BRWD3, RBM28,
PTPRB, ABCC9, POU2F1, APBB2, CAPS2, EBF1, KIF13A, ABLIM1, NFIA, WDFY2, ZFC3H1, SHPRH, PER3, MAML3, ATP9A, KANSL1L, MED13L, ZSCAN30, KIAA1671, POGZ, TAF8, MPV17L, PLEKHM3, FLT1, NFIB,
THSD7A, MAML2, CLASP2, BLTP1, AR, LPP, SLFN12L, SRRM1, INO80D, RUNX1T1, MAGI1, ABCA8, BMPR2, ELK4, ARID4A, KDM7A, DOCK4, CACHD1, NCOA2, PCDHB13, CENPC, DENND11, KLHL3, ELF2, SH3D19,
LONRF2, C2CD2, ZNF592, NCBP3, PHF21A, ANKRD36B, PLEKHA5, PHACTR4, MYO5C, ZNF621, CEP112, MAST4, ZHX2, HERC1, FBXL20, SSBP2, ARHGAP31, PCF11, GABPB2, SEC24B, ZNF431, XRN1, NFAT5, DUSP16, FOXN3,
TNRC6C, CNOT4, N4BP2L2, PLXNA4, DYNC2I1, RBMS2, PARD3B, TRMT10B, ZNF347, NCOA6, B4GALNT2, ERICH1, ZFPM2, RBMS3, VPS13D, ZNF471, ZNF292, ZNF280D, SRRM2, IL16, NRDE2, SCAND2P, KANSL3, FRY, SMARCC2,
ZNF7, PRRC2C, MBD5, CLASP1, RNF38, ZNF264, PPP1R9A, PHF8, KLF3, MPHOSPH8, GON4L, ARID1B, DNHD1, CNTRL, NKTR, ANKRD12, ADCYAP1R1, BAZ2A, PHC3, MCC, ZNF493, NTRK2, NBPF19, FRMD4B, DNAAF9,
MPDZ, FGF13, GIT2, CREBBP, ELMO1, NHS, DIP2A, EPC1, NFX1, PTPN3, CREBRF, EPB41L4A, ABI2, AFDN, PER2, MTSS1, AKAP9, SMG1, JMJD1C, SHE, CHD9, GARNL3, PTPN21, BDP1, TCEANC2,
EFHC1, SYNJ1, ALMS1, ZNF33A, YLPM1, ADRB2, EP400P1, GPR155, PCDHB16, RBBP6, SEMA6A, RSF1, ANKHD1-EIF4EBP3, TNS1, CASP10, MACF1, CEP126, THSD7B, DCAF5, FAM13A, ZNF587, REL, PBRM1, BCAS3, CFAP69,
MYORG, CWF19L2, FOXJ3, GALR1, STAG3, MLH3, HIPK3, FRMD4A, CREB5, CD93, OGA, ODF2L, HIPK2, LRRC8C, SPTBN1, HIP1, SORBS1, FNIP2, DDI2, GIGYF2, CCDC30, KCNB1, SCAF11, IGSF10, CARINH
